Relations of Homo sapiens CFTR in curated interaction databases, through Pathway Commons (part 1 of 5)

CFTR interacts with A2M (IntAct/BioGRID) [PMID 17110338, 26618866]; A4GALT (IntAct) [PMID 35156780]; AAAS (IntAct) [PMID 36012204]; AAK1 (IntAct) [PMID 36012204]; AAR2 (IntAct) [PMID 26618866]; AARS1 (IntAct/BioGRID) [PMID 26618866, 36012204]; AARS2 (IntAct/BioGRID) [PMID 26618866, 36012204]; AARSD1 (IntAct) [PMID 35156780]; AASDHPPT (IntAct) [PMID 36012204]; AASS (IntAct) [PMID 36012204]; ABCB10 (IntAct/BioGRID) [PMID 26618866, 36012204]; ABCB7 (IntAct/BioGRID) [PMID 26618866]; ABCB8 (IntAct/BioGRID) [PMID 26618866]; ABCC1 (IntAct) [PMID 36012204]; ABCC11 (IntAct/BioGRID) [PMID 26618866]; ABCC4 (BioGRID) [PMID 18045536]; ABCC5 (IntAct) [PMID 36012204]; ABCD3 (IntAct) [PMID 36012204]; ABCE1 (IntAct) [PMID 26618866, 36012204]; ABCF1 (IntAct) [PMID 36012204]; ABCF2 (IntAct) [PMID 36012204]; ABCF3 (IntAct) [PMID 36012204]; ABHD12 (IntAct) [PMID 36012204]; ABI1 (IntAct) [PMID 36012204]; ABI2 (IntAct) [PMID 36012204].
CFTR interacts with ABLIM1 (IntAct) [PMID 36012204]; ABRAXAS1 (IntAct) [PMID 35156780, 36012204]; ABRAXAS2 (IntAct) [PMID 36012204]; ACAA2 (IntAct) [PMID 36012204]; ACACA (IntAct) [PMID 36012204]; ACAD9 (IntAct) [PMID 36012204]; ACADM (IntAct) [PMID 36012204]; ACADSB (IntAct) [PMID 36012204]; ACADVL (IntAct/BioGRID) [PMID 26618866]; ACAT1 (IntAct) [PMID 36012204]; ACBD3 (IntAct) [PMID 36012204]; ACBD5 (IntAct) [PMID 36012204]; ACCS (IntAct) [PMID 35156780]; ACE2 (BioGRID) [PMID 888800000550]; ACLY (IntAct/BioGRID) [PMID 26618866, 29924966, 36012204]; ACO2 (IntAct) [PMID 36012204]; ACOT1 (IntAct) [PMID 36012204]; ACOT7 (IntAct) [PMID 29924966, 36012204]; ACOT8 (IntAct) [PMID 35156780]; ACOT9 (IntAct) [PMID 26618866, 29924966, 36012204]; ACP1 (IntAct) [PMID 29924966, 36012204]; ACRV1 (IntAct) [PMID 35156780]; ACSL1 (IntAct) [PMID 26618866]; ACSL3 (IntAct/BioGRID) [PMID 26618866, 29924966, 36012204]; ACSL4 (IntAct/BioGRID) [PMID 26618866, 31324722].
CFTR interacts with ACTA1 (IntAct) [PMID 36012204]; ACTA2 (IntAct) [PMID 31324722]; ACTB (IntAct) [PMID 22038833, 25712891, 29924966, 36012204]; ACTBL2 (IntAct) [PMID 29924966]; ACTC1 (IntAct) [PMID 36012204]; ACTG1 (IntAct) [PMID 29924966, 36012204]; ACTG2 (IntAct) [PMID 31324722]; ACTL6A (IntAct) [PMID 31324722]; ACTL7A (IntAct) [PMID 31324722]; ACTN1 (IntAct/BioGRID) [PMID 26618866, 29924966, 36012204]; ACTN2 (IntAct/BioGRID) [PMID 26618866]; ACTN3 (IntAct/BioGRID) [PMID 26618866]; ACTN4 (IntAct/BioGRID) [PMID 26618866, 29924966, 36012204]; ACTR1A (IntAct/BioGRID) [PMID 26618866, 29924966, 31324722, 36012204]; ACTR2 (IntAct) [PMID 26618866, 29924966, 31324722, 36012204]; ACTR3 (IntAct/BioGRID) [PMID 26618866, 29924966, 36012204]; ACTR3B (IntAct/BioGRID) [PMID 26618866]; ADAM17 (IntAct/BioGRID) [PMID 26618866, 36012204]; ADAM9 (IntAct) [PMID 36012204]; ADAMTS1 (IntAct) [PMID 35156780]; ADAR (IntAct) [PMID 29924966, 36012204]; ADAT1 (IntAct) [PMID 35156780]; ADCY8 (IntAct/BioGRID) [PMID 17110338]; ADCYAP1 (IntAct) [PMID 35156780]; ADCYAP1R1 (IntAct) [PMID 35156780].
CFTR interacts with ADD1 (IntAct) [PMID 36012204]; ADD3 (IntAct) [PMID 36012204]; ADGRL2 (IntAct) [PMID 36012204]; ADGRL3 (IntAct) [PMID 36012204]; ADI1 (IntAct) [PMID 36012204]; ADNP (IntAct) [PMID 36012204]; ADRB3 (IntAct) [PMID 35156780]; ADRM1 (IntAct/BioGRID) [PMID 26618866, 36012204]; ADSL (IntAct) [PMID 29924966, 36012204]; ADSS2 (IntAct) [PMID 36012204]; AFDN (IntAct) [PMID 36012204]; AFG2A (IntAct/BioGRID) [PMID 26618866, 36012204]; AFG3L2 (IntAct) [PMID 36012204]; AFMID (IntAct) [PMID 35156780]; AFTPH (IntAct) [PMID 36012204]; AGAP3 (IntAct) [PMID 36012204]; AGBL4 (IntAct) [PMID 35156780]; AGFG1 (IntAct) [PMID 36012204]; AGK (IntAct/BioGRID) [PMID 26618866, 36012204]; AGL (IntAct) [PMID 36012204]; AGO2 (IntAct) [PMID 26618866]; AGO3 (IntAct) [PMID 35156780]; AGPAT2 (IntAct) [PMID 26618866]; AGPS (IntAct) [PMID 36012204]; AGTRAP (IntAct) [PMID 36012204].
CFTR interacts with AHCTF1 (IntAct) [PMID 36012204]; AHCY (IntAct/BioGRID) [PMID 26618866, 29924966, 36012204]; AHCYL1 (IntAct) [PMID 35156780, 36012204]; AHNAK (IntAct/BioGRID) [PMID 26618866, 36012204]; AHNAK2 (IntAct) [PMID 36012204]; AHSA1 (IntAct/BioGRID) [PMID 17110338, 18556464, 26618866, 29924966, 36012204]; AHSG (IntAct) [PMID 26618866, 31324722]; AIFM1 (IntAct/BioGRID) [PMID 17110338, 26618866, 36012204]; AIMP1 (IntAct/BioGRID) [PMID 26618866, 29924966, 31324722, 36012204]; AIMP2 (IntAct) [PMID 29924966, 31324722, 36012204]; AIP (IntAct) [PMID 31324722, 36012204]; AK1 (IntAct) [PMID 29924966, 36012204]; AK2 (IntAct) [PMID 36012204]; AK3 (IntAct) [PMID 36012204]; AK4 (IntAct) [PMID 36012204]; AK8 (IntAct) [PMID 35156780]; AKAP1 (IntAct) [PMID 36012204]; AKAP12 (IntAct/BioGRID) [PMID 26618866, 36012204]; AKAP6 (BioGRID) [PMID 17110338]; AKAP8 (IntAct) [PMID 36012204]; AKAP8L (IntAct) [PMID 36012204]; AKAP9 (IntAct) [PMID 36012204]; AKR1B1 (IntAct) [PMID 29924966]; AKR7A3 (IntAct) [PMID 35156780]; AKT1S1 (IntAct) [PMID 36012204].
CFTR interacts with ALB (IntAct) [PMID 36012204]; ALCAM (IntAct) [PMID 36012204]; ALDH18A1 (IntAct) [PMID 36012204]; ALDH1A2 (IntAct) [PMID 36012204]; ALDH1B1 (IntAct/BioGRID) [PMID 26618866, 36012204]; ALDH1L2 (IntAct) [PMID 36012204]; ALDH2 (IntAct) [PMID 36012204]; ALDH3A2 (IntAct) [PMID 36012204]; ALDH7A1 (IntAct) [PMID 36012204]; ALDOA (IntAct/BioGRID) [PMID 26618866, 29924966, 31324722, 36012204]; ALDOC (IntAct) [PMID 29924966, 35156780, 36012204]; ALG1 (IntAct/BioGRID) [PMID 26618866, 36012204]; ALG2 (IntAct) [PMID 26618866]; ALG5 (IntAct) [PMID 36012204]; ALKBH7 (IntAct) [PMID 35156780]; ALOX12B (IntAct/BioGRID) [PMID 26618866]; ALPP (IntAct) [PMID 29924966]; ALS2CL (IntAct) [PMID 29924966]; ALX1 (IntAct) [PMID 31324722]; ALYREF (IntAct) [PMID 29924966]; AMFR (IntAct/BioGRID) [PMID 18216283, 19828134, 26618866]; AMOT (IntAct) [PMID 36012204]; AMOTL1 (IntAct) [PMID 36012204]; AMPD2 (IntAct) [PMID 36012204]; ANAPC7 (IntAct) [PMID 36012204].
CFTR interacts with ANGEL1 (IntAct) [PMID 36012204]; ANK2 (IntAct) [PMID 36012204]; ANK3 (IntAct) [PMID 36012204]; ANKFY1 (IntAct) [PMID 36012204]; ANKHD1 (IntAct) [PMID 36012204]; ANKLE2 (IntAct) [PMID 36012204]; ANKRD13A (IntAct/BioGRID) [PMID 26618866]; ANKRD17 (IntAct) [PMID 36012204]; ANKRD26 (IntAct) [PMID 36012204]; ANKRD49 (IntAct) [PMID 35156780]; ANKS1A (IntAct) [PMID 36012204]; ANKS3 (IntAct) [PMID 35156780]; ANKS6 (IntAct) [PMID 36012204]; ANO1 (IntAct) [PMID 22178883]; ANO6 (IntAct) [PMID 36012204]; ANP32A (IntAct) [PMID 36012204]; ANTXR2 (IntAct) [PMID 35156780, 36012204]; ANXA1 (IntAct/BioGRID) [PMID 26618866, 29924966, 36012204]; ANXA11 (IntAct) [PMID 36012204]; ANXA2 (IntAct) [PMID 29924966, 36012204]; ANXA3 (IntAct/BioGRID) [PMID 26618866, 29924966]; ANXA5 (IntAct/BioGRID) [PMID 26618866, 36012204]; ANXA6 (IntAct) [PMID 36012204]; ANXA7 (IntAct) [PMID 36012204]; ANXA8L1 (IntAct) [PMID 29924966].
CFTR interacts with AP1AR (IntAct) [PMID 36012204]; AP1B1 (IntAct/BioGRID) [PMID 17110338, 26618866, 36012204]; AP1G1 (IntAct) [PMID 36012204]; AP1M1 (IntAct) [PMID 36012204]; AP2A1 (IntAct) [PMID 36012204]; AP2A2 (IntAct) [PMID 36012204]; AP2B1 (IntAct) [PMID 36012204]; AP2M1 (IntAct) [PMID 36012204]; AP2S1 (IntAct) [PMID 31324722]; AP3B1 (IntAct) [PMID 36012204]; AP3D1 (IntAct) [PMID 36012204]; AP3S1 (IntAct) [PMID 36012204]; AP5B1 (IntAct) [PMID 35156780]; APBB1 (IntAct) [PMID 36012204]; APC (IntAct/BioGRID) [PMID 17110338, 36012204]; API5 (IntAct) [PMID 36012204]; APLP2 (IntAct) [PMID 36012204]; APMAP (IntAct/BioGRID) [PMID 26618866, 36012204]; APOA2 (IntAct) [PMID 17110338]; APOBEC3C (IntAct) [PMID 36012204]; APOC2 (IntAct) [PMID 35156780]; APOC3 (IntAct) [PMID 36012204]; APOL2 (IntAct) [PMID 26618866]; APOOL (IntAct) [PMID 36012204]; APP (IntAct) [PMID 36012204].
CFTR interacts with APPL1 (IntAct) [PMID 36012204]; APRT (IntAct) [PMID 36012204]; AQR (IntAct) [PMID 36012204]; ARAF (IntAct) [PMID 36012204]; ARCN1 (IntAct/BioGRID) [PMID 26618866, 31324722, 36012204]; ARF1 (IntAct) [PMID 36012204]; ARF4 (IntAct/BioGRID) [PMID 26618866, 31324722, 36012204]; ARF5 (IntAct) [PMID 29924966, 36012204]; ARF6 (IntAct) [PMID 26618866, 36012204]; ARFGAP1 (IntAct) [PMID 31324722, 36012204]; ARFGAP2 (IntAct) [PMID 36012204]; ARFGAP3 (IntAct) [PMID 35156780, 36012204]; ARFGEF1 (IntAct) [PMID 36012204]; ARFIP1 (IntAct) [PMID 36012204]; ARFIP2 (IntAct) [PMID 36012204]; ARHGAP1 (IntAct) [PMID 36012204]; ARHGAP17 (IntAct) [PMID 36012204]; ARHGAP21 (IntAct) [PMID 36012204]; ARHGAP22 (IntAct) [PMID 36012204]; ARHGAP27 (BioGRID) [PMID 17110338]; ARHGAP35 (IntAct) [PMID 36012204]; ARHGAP39 (IntAct) [PMID 36012204]; ARHGAP8 (IntAct) [PMID 35156780]; ARHGDIA (IntAct) [PMID 36012204]; ARHGEF12 (IntAct) [PMID 36012204].
CFTR interacts with ARHGEF2 (IntAct) [PMID 31324722, 36012204]; ARHGEF9 (IntAct) [PMID 35156780]; ARIH1 (IntAct) [PMID 36012204]; ARIH2 (IntAct) [PMID 36012204]; ARL1 (IntAct/BioGRID) [PMID 26618866, 29924966, 36012204]; ARL15 (IntAct) [PMID 36012204]; ARL2 (IntAct) [PMID 36012204]; ARL6IP4 (IntAct/BioGRID) [PMID 26618866, 31324722]; ARL6IP5 (IntAct) [PMID 36012204]; ARL8B (IntAct) [PMID 36012204]; ARMC1 (IntAct) [PMID 36012204]; ARMC9 (IntAct) [PMID 35156780]; ARMCX3 (IntAct) [PMID 36012204]; ARPC1A (IntAct) [PMID 29924966, 31324722]; ARPC1B (IntAct/BioGRID) [PMID 26618866, 29924966]; ARPC2 (IntAct/BioGRID) [PMID 26618866, 29924966]; ARPC3 (IntAct) [PMID 29924966, 36012204]; ARPC4 (IntAct/BioGRID) [PMID 26618866, 29924966]; ARPC5L (IntAct/BioGRID) [PMID 26618866, 29924966]; ARVCF (IntAct) [PMID 36012204]; ASCC3 (IntAct) [PMID 36012204]; ASIC4 (IntAct) [PMID 35156780]; ASNS (IntAct) [PMID 36012204]; ASPDH (IntAct) [PMID 35156780]; ASPSCR1 (IntAct) [PMID 36012204].
CFTR interacts with ASS1 (IntAct) [PMID 36012204]; ATAD1 (IntAct) [PMID 36012204]; ATAD2 (IntAct) [PMID 36012204]; ATAD3A (IntAct/BioGRID) [PMID 17110338, 26618866, 36012204]; ATAD3B (IntAct) [PMID 36012204]; ATF3 (IntAct) [PMID 36012204]; ATF6 (IntAct) [PMID 36012204]; ATG3 (IntAct) [PMID 36012204]; ATG4C (IntAct) [PMID 36012204]; ATG9A (IntAct) [PMID 36012204]; ATIC (IntAct) [PMID 36012204]; ATL2 (IntAct) [PMID 26618866, 36012204]; ATL3 (IntAct) [PMID 36012204]; ATOSB (IntAct) [PMID 35156780]; ATP11C (IntAct) [PMID 36012204]; ATP1A1 (IntAct) [PMID 31324722, 36012204]; ATP1A2 (IntAct) [PMID 31324722]; ATP1B1 (IntAct) [PMID 26618866, 36012204]; ATP1B3 (IntAct) [PMID 36012204]; ATP2A1 (IntAct/BioGRID) [PMID 17110338, 26618866]; ATP2A2 (IntAct/BioGRID) [PMID 17110338, 25661196, 26618866, 31324722, 36012204]; ATP2A3 (IntAct/BioGRID) [PMID 17110338, 26618866]; ATP2B1 (IntAct/BioGRID) [PMID 26618866, 36012204]; ATP2B4 (IntAct/BioGRID) [PMID 26618866, 36012204]; ATP5F1A (IntAct/BioGRID) [PMID 26618866, 29924966, 36012204].
CFTR interacts with ATP5F1B (IntAct/BioGRID) [PMID 26618866, 29924966, 36012204]; ATP5F1C (IntAct) [PMID 29924966, 36012204]; ATP5MF (IntAct/BioGRID) [PMID 26618866, 36012204]; ATP5MG (IntAct/BioGRID) [PMID 26618866, 36012204]; ATP5MK (IntAct) [PMID 36012204]; ATP5PB (IntAct) [PMID 26618866, 36012204]; ATP5PD (IntAct/BioGRID) [PMID 26618866]; ATP5PO (IntAct/BioGRID) [PMID 26618866, 36012204]; ATP6AP1 (IntAct) [PMID 36012204]; ATP6AP2 (IntAct) [PMID 36012204]; ATP6V0A1 (IntAct) [PMID 36012204]; ATP6V0C (IntAct) [PMID 36012204]; ATP6V0D1 (IntAct) [PMID 36012204]; ATP6V1A (IntAct) [PMID 29924966, 36012204]; ATP6V1B2 (IntAct) [PMID 36012204]; ATP6V1H (IntAct) [PMID 36012204]; ATP7A (IntAct) [PMID 36012204]; ATPAF2 (IntAct) [PMID 36012204]; ATRX (IntAct) [PMID 31324722]; ATXN10 (IntAct/BioGRID) [PMID 26618866, 36012204]; ATXN2 (IntAct) [PMID 36012204]; ATXN2L (IntAct/BioGRID) [PMID 17110338, 31324722, 36012204]; AUP1 (IntAct/BioGRID) [PMID 26618866, 36012204]; AURKB (IntAct) [PMID 36012204]; AXL (IntAct) [PMID 31324722].
CFTR interacts with B2M (IntAct/BioGRID) [PMID 26618866]; B3GNT9 (IntAct/BioGRID) [PMID 17110338]; BABAM2 (IntAct) [PMID 36012204]; BACH1 (IntAct) [PMID 35156780]; BAG1 (IntAct/BioGRID) [PMID 19878303, 23178238]; BAG2 (IntAct/BioGRID) [PMID 17110338, 26618866, 36012204]; BAG3 (IntAct/BioGRID) [PMID 26618866, 31324722, 36012204]; BAG4 (IntAct) [PMID 36012204]; BAG5 (IntAct) [PMID 26618866, 36012204]; BAG6 (IntAct) [PMID 31324722, 36012204]; BAIAP2 (IntAct) [PMID 31324722, 36012204]; BAIAP2L1 (IntAct) [PMID 36012204]; BASP1 (IntAct) [PMID 36012204]; BAX (IntAct) [PMID 36012204]; BAZ1A (IntAct) [PMID 36012204]; BAZ1B (IntAct) [PMID 36012204]; BCAP31 (IntAct/BioGRID) [PMID 18555783, 36012204]; BCAS1 (IntAct) [PMID 35156780]; BCCIP (IntAct) [PMID 36012204]; BCKDK (IntAct) [PMID 36012204]; BCL2L13 (IntAct) [PMID 36012204]; BCLAF1 (IntAct) [PMID 29924966, 36012204]; BCR (IntAct/BioGRID) [PMID 15494376, 17110338, 36012204]; BDH2 (IntAct) [PMID 35156780]; BEND5 (IntAct) [PMID 35156780].
CFTR interacts with BET1 (IntAct) [PMID 36012204]; BET1L (IntAct) [PMID 36012204]; BHLHA15 (IntAct) [PMID 35156780]; BICD1 (IntAct) [PMID 36012204]; BICD2 (IntAct) [PMID 36012204]; BICDL2 (IntAct) [PMID 35156780]; BIN3 (IntAct) [PMID 29924966]; BIRC6 (IntAct) [PMID 36012204]; BLMH (IntAct/BioGRID) [PMID 26618866]; BLVRA (IntAct) [PMID 29924966, 36012204]; BLZF1 (IntAct) [PMID 36012204]; BMS1 (IntAct) [PMID 36012204]; BNIP1 (IntAct) [PMID 36012204]; BOLA2 (IntAct) [PMID 36012204]; BOLA2B (IntAct) [PMID 36012204]; BORCS6 (IntAct) [PMID 36012204]; BPNT1 (IntAct) [PMID 36012204]; BRAT1 (IntAct) [PMID 26618866]; BRCC3 (IntAct) [PMID 36012204]; BRI3BP (IntAct) [PMID 26618866]; BRIX1 (IntAct) [PMID 36012204]; BSG (IntAct/BioGRID) [PMID 26618866, 29924966, 36012204]; BTAF1 (IntAct) [PMID 26618866]; BTF3 (IntAct) [PMID 36012204]; BTN2A1 (IntAct) [PMID 36012204].
CFTR interacts with BUB3 (IntAct) [PMID 36012204]; BYSL (IntAct) [PMID 36012204]; BZW1 (IntAct) [PMID 36012204]; BZW2 (IntAct) [PMID 36012204]; C11orf58 (IntAct) [PMID 36012204]; C19orf38 (IntAct) [PMID 35156780]; C1QBP (IntAct/BioGRID) [PMID 26618866, 36012204]; C1orf162 (IntAct) [PMID 35156780]; C1orf198 (IntAct) [PMID 36012204]; C1orf21 (IntAct) [PMID 36012204]; C1orf226 (IntAct) [PMID 36012204]; C1orf35 (IntAct) [PMID 29924966, 31324722]; C1orf43 (IntAct) [PMID 36012204]; C2CD2L (IntAct) [PMID 36012204]; C2CD5 (IntAct) [PMID 36012204]; C2orf50 (IntAct) [PMID 35156780]; C3 (IntAct/BioGRID) [PMID 26618866]; C5orf15 (IntAct) [PMID 36012204]; C7 (IntAct) [PMID 35156780]; C8orf33 (IntAct) [PMID 35156780, 36012204]; C9 (IntAct) [PMID 26618866]; C9orf43 (IntAct) [PMID 35156780]; CAB39 (IntAct) [PMID 36012204]; CAB39L (IntAct) [PMID 35156780]; CABCOCO1 (IntAct) [PMID 35156780].
CFTR interacts with CACYBP (IntAct) [PMID 36012204]; CAD (IntAct/BioGRID) [PMID 26618866, 29924966, 36012204]; CADM4 (IntAct) [PMID 36012204]; CALCOCO1 (IntAct) [PMID 36012204]; CALCOCO2 (IntAct) [PMID 36012204]; CALD1 (IntAct) [PMID 29924966, 36012204]; CALHM3 (IntAct/BioGRID) [PMID 26618866]; CALHM5 (IntAct) [PMID 35156780]; CALM1 (BioGRID) [PMID 26618866]; CALM2 (IntAct/BioGRID) [PMID 26618866, 29924966, 35156780, 36012204]; CALM3 (BioGRID) [PMID 26618866]; CALML3 (IntAct/BioGRID) [PMID 26618866, 31324722]; CALML5 (IntAct) [PMID 26618866, 29924966]; CALR (IntAct/BioGRID) [PMID 26618866]; CALU (IntAct/BioGRID) [PMID 17110338, 22768251, 26618866, 29924966, 36012204]; CAMK1 (IntAct) [PMID 36012204]; CAMK1D (IntAct) [PMID 35156780]; CAMK2D (IntAct) [PMID 36012204]; CAMK2G (IntAct) [PMID 36012204]; CAMKV (IntAct) [PMID 35156780]; CAMLG (IntAct) [PMID 36012204]; CAND1 (IntAct/BioGRID) [PMID 17110338, 36012204]; CANX (BIND/IntAct/BioGRID/HPRD) [PMID 7513695, 12208510, 15105504, 16546175, 17110338, 18716059 and 4 more]; CAP1 (IntAct/BioGRID) [PMID 26618866, 29924966, 35156780, 36012204]; CAPN1 (IntAct) [PMID 31324722, 36012204].
CFTR interacts with CAPN2 (IntAct/BioGRID) [PMID 26618866, 29924966, 31324722, 36012204]; CAPNS1 (IntAct) [PMID 17110338, 26618866, 31324722]; CAPRIN1 (IntAct) [PMID 17110338, 36012204]; CAPZA1 (IntAct/BioGRID) [PMID 26618866, 29924966, 36012204]; CAPZA2 (IntAct/BioGRID) [PMID 26618866, 29924966, 36012204]; CAPZB (IntAct/BioGRID) [PMID 26618866, 29924966, 35156780, 36012204]; CARM1 (IntAct) [PMID 36012204]; CARS1 (IntAct) [PMID 36012204]; CASK (IntAct) [PMID 36012204]; CASKIN2 (IntAct) [PMID 36012204]; CASP1 (IntAct) [PMID 35156780]; CASP12 (IntAct) [PMID 31324722]; CASP14 (IntAct) [PMID 22038833, 29924966, 36012204]; CASP3 (IntAct) [PMID 29924966]; CASQ2 (IntAct) [PMID 35156780]; CAST (IntAct/BioGRID) [PMID 26618866]; CAT (IntAct/BioGRID) [PMID 26618866, 36012204]; CAV1 (IntAct/BioGRID) [PMID 26618866, 31324722]; CAVIN1 (IntAct) [PMID 29924966]; CAVIN3 (IntAct) [PMID 31324722]; CBL (IntAct/BioGRID) [PMID 20525683, 22467879, 27261451, 36012204]; CBR1 (IntAct/BioGRID) [PMID 26618866, 29924966, 36012204]; CBR4 (IntAct) [PMID 35156780]; CBX3 (IntAct) [PMID 36012204]; CBX8 (IntAct) [PMID 36012204].
CFTR interacts with CC2D1A (IntAct) [PMID 36012204]; CCAR2 (IntAct/BioGRID) [PMID 26618866]; CCDC102A (IntAct) [PMID 36012204]; CCDC110 (IntAct) [PMID 35156780]; CCDC124 (IntAct) [PMID 36012204]; CCDC146 (IntAct) [PMID 35156780]; CCDC167 (IntAct) [PMID 35156780]; CCDC197 (IntAct) [PMID 35156780]; CCDC22 (IntAct) [PMID 36012204]; CCDC47 (IntAct) [PMID 36012204]; CCDC50 (IntAct) [PMID 36012204]; CCDC51 (BioGRID) [PMID 17110338]; CCDC6 (IntAct) [PMID 36012204]; CCDC62 (IntAct) [PMID 29924966]; CCDC66 (IntAct) [PMID 35156780]; CCDC68 (IntAct) [PMID 29924966]; CCDC80 (IntAct/BioGRID) [PMID 26618866]; CCDC85C (IntAct) [PMID 36012204]; CCDC88A (IntAct) [PMID 36012204]; CCDC9 (IntAct) [PMID 35156780]; CCN1 (IntAct) [PMID 29924966, 31324722]; CCNB1 (IntAct) [PMID 36012204]; CCNYL1 (IntAct) [PMID 36012204]; CCT2 (IntAct/BioGRID) [PMID 26618866, 29924966, 36012204]; CCT3 (IntAct/BioGRID) [PMID 17110338, 29924966, 31324722, 36012204].
CFTR interacts with CCT4 (IntAct/BioGRID) [PMID 17110338, 26618866, 29924966, 31324722, 36012204]; CCT5 (IntAct/BioGRID) [PMID 26618866, 29924966, 36012204]; CCT6A (IntAct) [PMID 29924966, 31324722, 36012204]; CCT7 (IntAct) [PMID 29924966, 36012204]; CCT8 (IntAct/BioGRID) [PMID 26618866, 29924966, 36012204]; CD22 (IntAct) [PMID 35156780]; CD276 (IntAct) [PMID 36012204]; CD2AP (IntAct) [PMID 36012204]; CD46 (IntAct) [PMID 36012204]; CD55 (IntAct) [PMID 29924966]; CD58 (IntAct) [PMID 31324722, 36012204]; CD59 (IntAct/BioGRID) [PMID 17110338, 29924966, 31324722]; CD68 (IntAct) [PMID 35156780]; CD81 (IntAct) [PMID 36012204]; CD99 (IntAct) [PMID 36012204]; CD99L2 (IntAct) [PMID 36012204]; CDC27 (IntAct) [PMID 36012204]; CDC37 (IntAct/BioGRID) [PMID 26618866, 31324722, 36012204]; CDC42 (IntAct) [PMID 29924966, 36012204]; CDC42BPA (IntAct) [PMID 36012204]; CDC42BPB (IntAct) [PMID 31324722]; CDC42EP1 (IntAct) [PMID 36012204]; CDC42EP4 (IntAct) [PMID 36012204]; CDC5L (IntAct) [PMID 36012204]; CDC73 (IntAct) [PMID 36012204].
CFTR interacts with CDCA3 (IntAct) [PMID 36012204]; CDCP1 (IntAct) [PMID 29924966]; CDH1 (IntAct/BioGRID) [PMID 17110338, 26618866]; CDH13 (IntAct) [PMID 29924966, 31324722]; CDH2 (IntAct) [PMID 36012204]; CDH3 (IntAct/BioGRID) [PMID 26618866]; CDK1 (IntAct) [PMID 36012204]; CDK2 (IntAct) [PMID 36012204]; CDK4 (IntAct) [PMID 36012204]; CDK5 (IntAct) [PMID 36012204]; CDK5RAP3 (IntAct) [PMID 36012204]; CDK9 (IntAct) [PMID 36012204]; CDKAL1 (IntAct) [PMID 26618866, 36012204]; CDS2 (IntAct) [PMID 26618866]; CDV3 (IntAct) [PMID 36012204]; CEBPZ (IntAct) [PMID 36012204]; CEMIP2 (IntAct) [PMID 36012204]; CENPF (IntAct) [PMID 36012204]; CEP131 (IntAct) [PMID 36012204]; CEP170 (IntAct/BioGRID) [PMID 17110338, 36012204]; CEP290 (IntAct) [PMID 36012204]; CEP350 (IntAct) [PMID 36012204]; CEP55 (IntAct) [PMID 35156780, 36012204]; CEP97 (IntAct) [PMID 36012204]; CEPT1 (IntAct) [PMID 26618866].
CFTR interacts with CERS2 (IntAct) [PMID 36012204]; CETN2 (IntAct) [PMID 36012204]; CFAP47 (IntAct) [PMID 35156780]; CFAP52 (IntAct) [PMID 31324722]; CFHR5 (IntAct) [PMID 35156780]; CFL1 (IntAct/BioGRID) [PMID 17110338, 29924966, 36012204]; CGB1 (IntAct) [PMID 35156780]; CGB2 (IntAct) [PMID 35156780]; CGB3 (IntAct) [PMID 35156780]; CGB5 (IntAct) [PMID 35156780]; CGB8 (IntAct) [PMID 35156780]; CGN (IntAct) [PMID 36012204]; CGREF1 (IntAct) [PMID 35156780]; CHAMP1 (IntAct) [PMID 36012204]; CHCHD10 (IntAct) [PMID 35156780]; CHCHD3 (IntAct) [PMID 31324722, 36012204]; CHCHD4 (IntAct) [PMID 36012204]; CHD1 (IntAct) [PMID 36012204]; CHD4 (IntAct) [PMID 36012204]; CHEK1 (IntAct) [PMID 36012204]; CHERP (IntAct) [PMID 36012204]; CHMP2B (IntAct) [PMID 35156780]; CHMP4B (IntAct) [PMID 36012204]; CHORDC1 (IntAct) [PMID 36012204]; CHP1 (IntAct) [PMID 26618866, 36012204].
CFTR interacts with CHPT1 (IntAct) [PMID 26618866]; CHRFAM7A (IntAct) [PMID 35156780]; CHRM4 (IntAct) [PMID 35156780]; CHRNA7 (IntAct) [PMID 35156780]; CHST14 (IntAct) [PMID 35156780]; CHST5 (IntAct) [PMID 35156780]; CHTF18 (IntAct) [PMID 26618866, 36012204]; CHTOP (IntAct) [PMID 26618866, 29924966]; CHUK (IntAct/BioGRID) [PMID 26618866]; CIAPIN1 (IntAct) [PMID 36012204]; CIP2A (IntAct/BioGRID) [PMID 26618866, 36012204]; CIRBP (IntAct) [PMID 36012204]; CISD2 (IntAct) [PMID 36012204]; CKAP2 (IntAct) [PMID 36012204]; CKAP4 (IntAct) [PMID 36012204]; CKAP5 (IntAct) [PMID 36012204]; CKB (IntAct) [PMID 36012204]; CKMT1A (IntAct/BioGRID) [PMID 26618866, 36012204]; CKMT1B (IntAct/BioGRID) [PMID 26618866, 36012204]; CLASP1 (IntAct) [PMID 36012204]; CLASP2 (IntAct) [PMID 36012204]; CLCA1 (IntAct/BioGRID) [PMID 17110338]; CLCC1 (IntAct) [PMID 36012204]; CLCN3 (IntAct/BioGRID) [PMID 9843494, 12471024]; CLCNKB (IntAct) [PMID 35156780].
CFTR interacts with CLEC10A (IntAct) [PMID 35156780]; CLEC12A (IntAct) [PMID 35156780]; CLEC7A (IntAct) [PMID 35156780]; CLGN (IntAct) [PMID 36012204]; CLIC1 (IntAct/BioGRID) [PMID 26618866, 29924966, 31324722, 35156780, 36012204]; CLIC4 (IntAct) [PMID 36012204]; CLINT1 (IntAct/BioGRID) [PMID 17110338, 36012204]; CLIP1 (IntAct) [PMID 31324722, 36012204]; CLMN (IntAct) [PMID 36012204]; CLNS1A (IntAct) [PMID 36012204]; CLPB (IntAct) [PMID 36012204]; CLPP (IntAct) [PMID 36012204]; CLPTM1 (IntAct/BioGRID) [PMID 26618866, 36012204]; CLPX (IntAct) [PMID 36012204]; CLTA (IntAct/BioGRID) [PMID 17110338, 36012204]; CLTB (IntAct) [PMID 31324722, 36012204]; CLTC (IntAct/BioGRID) [PMID 26618866, 29924966, 36012204]; CLTCL1 (IntAct/BioGRID) [PMID 17110338, 26618866]; CLUH (IntAct) [PMID 36012204]; CMPK1 (IntAct) [PMID 29924966]; CNBP (IntAct) [PMID 29924966]; CNDP2 (IntAct) [PMID 36012204]; CNIH4 (IntAct) [PMID 26618866]; CNN2 (IntAct/BioGRID) [PMID 26618866, 36012204]; CNN3 (IntAct) [PMID 29924966, 36012204].
CFTR interacts with CNNM3 (IntAct) [PMID 36012204]; CNNM4 (IntAct) [PMID 36012204]; CNOT1 (IntAct) [PMID 31324722, 36012204]; CNOT10 (IntAct) [PMID 36012204]; CNOT11 (IntAct) [PMID 36012204]; CNOT2 (IntAct) [PMID 36012204]; CNOT3 (IntAct) [PMID 36012204]; CNOT9 (IntAct) [PMID 36012204]; CNP (IntAct) [PMID 36012204]; COASY (IntAct) [PMID 35156780, 36012204]; COBL (IntAct) [PMID 36012204]; COBLL1 (IntAct) [PMID 36012204]; COG1 (IntAct) [PMID 36012204]; COG2 (IntAct) [PMID 36012204]; COG3 (IntAct) [PMID 26618866]; COG4 (IntAct) [PMID 36012204]; COG6 (IntAct/BioGRID) [PMID 26618866]; COIL (IntAct) [PMID 36012204]; COL21A1 (IntAct) [PMID 35156780]; COL23A1 (IntAct) [PMID 35156780]; COL4A2 (IntAct) [PMID 31324722]; COL9A1 (IntAct) [PMID 35156780]; COLGALT1 (IntAct) [PMID 31324722]; COMMD1 (BioGRID) [PMID 21483833]; COPA (IntAct/BioGRID) [PMID 26618866, 29924966, 36012204].
CFTR interacts with COPB1 (IntAct/BioGRID) [PMID 17110338, 26618866, 31324722, 36012204]; COPB2 (IntAct/BioGRID) [PMID 26618866, 31324722, 36012204]; COPE (IntAct/BioGRID) [PMID 26618866, 31324722, 36012204]; COPG1 (IntAct/BioGRID) [PMID 26618866, 29924966, 31324722, 35156780, 36012204]; COPG2 (IntAct/BioGRID) [PMID 26618866, 36012204]; COPS2 (IntAct) [PMID 36012204]; COPS4 (IntAct) [PMID 26618866, 36012204]; COPS6 (IntAct) [PMID 36012204]; COPZ1 (IntAct) [PMID 36012204]; COQ5 (IntAct) [PMID 36012204]; COQ8A (IntAct) [PMID 36012204]; COQ8B (IntAct) [PMID 26618866]; CORO1B (IntAct) [PMID 29924966, 31324722, 36012204]; CORO1C (IntAct) [PMID 29924966, 31324722, 36012204]; CORO7 (IntAct) [PMID 36012204]; COTL1 (IntAct) [PMID 36012204]; COX17 (IntAct) [PMID 36012204]; COX18 (IntAct) [PMID 35156780]; CPD (IntAct) [PMID 36012204]; CPNE1 (IntAct/BioGRID) [PMID 26618866, 29924966, 36012204]; CPNE2 (IntAct) [PMID 31324722]; CPNE3 (IntAct) [PMID 36012204]; CPNE8 (IntAct) [PMID 36012204]; CPOX (IntAct) [PMID 36012204]; CPSF3 (IntAct) [PMID 36012204].
CFTR interacts with CPSF6 (IntAct) [PMID 36012204]; CPT1A (IntAct) [PMID 36012204]; CRABP1 (IntAct) [PMID 35156780]; CRACD (IntAct) [PMID 36012204]; CRACR2B (IntAct) [PMID 35156780]; CRBN (IntAct) [PMID 31324722]; CREB3L1 (IntAct) [PMID 35156780]; CRK (IntAct) [PMID 36012204]; CRKL (IntAct) [PMID 36012204]; CRNKL1 (IntAct) [PMID 36012204]; CROCC (IntAct) [PMID 36012204]; CRTAP (IntAct) [PMID 36012204]; CRYBG3 (IntAct) [PMID 36012204]; CS (IntAct) [PMID 36012204]; CSDE1 (IntAct) [PMID 36012204]; CSE1L (IntAct/BioGRID) [PMID 17110338, 29924966, 36012204]; CSHL1 (IntAct) [PMID 35156780]; CSK (IntAct) [PMID 36012204]; CSNK1A1 (IntAct) [PMID 36012204]; CSNK1E (IntAct) [PMID 36012204]; CSNK1G2 (IntAct) [PMID 36012204]; CSNK1G2-AS1 (IntAct) [PMID 35156780]; CSNK1G3 (IntAct) [PMID 36012204]; CSNK2A1 (IntAct) [PMID 36012204]; CSNK2A2 (IntAct) [PMID 36012204].
CFTR interacts with CSNK2A3 (IntAct) [PMID 31324722]; CSNK2B (IntAct) [PMID 36012204]; CSPG4 (IntAct) [PMID 36012204]; CSRP1 (IntAct) [PMID 29924966]; CSRP2 (IntAct) [PMID 29924966, 36012204]; CSTA (IntAct/BioGRID) [PMID 26618866, 36012204]; CSTB (IntAct/BioGRID) [PMID 17110338, 29924966, 36012204]; CSTF1 (IntAct) [PMID 31324722]; CSTF2 (IntAct) [PMID 36012204]; CTBP1 (IntAct) [PMID 36012204]; CTBP2 (IntAct/BioGRID) [PMID 26618866, 29924966, 36012204]; CTCF (IntAct) [PMID 29924966]; CTDSP2 (IntAct) [PMID 36012204]; CTNNA1 (IntAct/BioGRID) [PMID 26618866, 36012204]; CTNNAL1 (IntAct) [PMID 36012204]; CTNNB1 (IntAct/BioGRID) [PMID 26618866, 36012204]; CTNND1 (IntAct) [PMID 29924966, 36012204]; CTPS1 (IntAct/BioGRID) [PMID 26618866, 29924966, 31324722, 36012204]; CTPS2 (IntAct) [PMID 29924966, 36012204]; CTSB (IntAct) [PMID 26618866]; CTSD (IntAct/BioGRID) [PMID 26618866, 36012204]; CTTN (IntAct) [PMID 29924966, 36012204]; CTTNBP2NL (IntAct) [PMID 36012204]; CTU2 (IntAct) [PMID 36012204]; CUL1 (IntAct) [PMID 35156780, 36012204].
CFTR interacts with CUL2 (IntAct) [PMID 31324722]; CUL3 (IntAct) [PMID 36012204]; CUL4B (IntAct) [PMID 36012204]; CUTC (IntAct) [PMID 35156780]; CUX1 (IntAct) [PMID 36012204]; CWC22 (IntAct) [PMID 35156780]; CXADR (IntAct) [PMID 36012204]; CYB561D1 (IntAct) [PMID 35156780]; CYB5B (IntAct) [PMID 26618866, 36012204]; CYB5R1 (IntAct) [PMID 36012204]; CYB5R3 (IntAct) [PMID 36012204]; CYFIP1 (IntAct) [PMID 31324722, 36012204]; CYFIP2 (IntAct) [PMID 36012204]; CYP20A1 (IntAct) [PMID 36012204]; CYP4F12 (IntAct) [PMID 35156780]; CYP51A1 (IntAct) [PMID 36012204]; CYRIB (IntAct) [PMID 36012204]; CYSRT1 (IntAct) [PMID 29924966, 31324722]; CYSTM1 (IntAct) [PMID 36012204]; DAAM1 (IntAct/BioGRID) [PMID 26618866, 36012204]; DAB2 (IntAct/BioGRID) [PMID 17110338, 20351096]; DACH2 (IntAct) [PMID 35156780]; DAG1 (IntAct) [PMID 36012204]; DAP3 (IntAct/BioGRID) [PMID 26618866, 36012204]; DARS1 (IntAct/BioGRID) [PMID 26618866, 29924966, 36012204].
CFTR interacts with DARS2 (IntAct) [PMID 35156780, 36012204]; DAZ3 (IntAct) [PMID 35156780]; DAZ4 (IntAct) [PMID 35156780]; DAZAP1 (IntAct/BioGRID) [PMID 26618866, 29924966]; DBN1 (IntAct/BioGRID) [PMID 26618866, 29924966, 36012204]; DBNL (IntAct/BioGRID) [PMID 26618866, 31324722, 36012204]; DCAF7 (IntAct) [PMID 36012204]; DCAKD (IntAct) [PMID 36012204]; DCBLD1 (IntAct) [PMID 36012204]; DCD (IntAct) [PMID 31324722, 36012204]; DCLK1 (BioGRID) [PMID 17110338]; DCP1A (IntAct) [PMID 36012204]; DCTN1 (IntAct/BioGRID) [PMID 26618866, 31324722, 36012204]; DCTN2 (IntAct/BioGRID) [PMID 26618866, 36012204]; DCTN3 (IntAct) [PMID 36012204]; DCTN4 (IntAct) [PMID 29924966, 31324722, 36012204]; DCTPP1 (IntAct) [PMID 29924966, 36012204]; DCUN1D5 (IntAct) [PMID 36012204]; DCXR (IntAct) [PMID 26618866, 36012204]; DDB1 (IntAct) [PMID 29924966]; DDI2 (IntAct) [PMID 36012204]; DDO (IntAct) [PMID 31324722]; DDOST (IntAct/BioGRID) [PMID 26618866, 36012204]; DDR2 (IntAct) [PMID 36012204]; DDRGK1 (IntAct) [PMID 35156780, 36012204].